astral microtubule
Candida dubliniensis CD36, Gene Ontology annotations

Any of the spindle microtubules that radiate in all directions from the spindle poles and are thought to contribute to the forces that separate the poles and position them in relation to the rest of the cell.

Identifier: GO:0000235
Parent terms: is a spindle microtubule; is a cytoplasmic microtubule; part of aster
Child terms with annotated genes: mitotic spindle astral microtubule (2)
Aspect: cellular component
Evidence codes: IEA electronic annotation

Genes annotated directly (2):
- CD36_10560 (microtubule-binding protein): located in, IEA
- KAR3 (Kar3p): located in, IEA

Further genes annotated to more specific terms (1):
CD36_87640
